# 7BS protein arginine methyltranferases

Organism: Homo sapiens
Source: HGNC gene groups

Members (11):
PRMT9, PRMT5, PRMT3, PRMT6, PRMT7, CARM1, METTL23, NDUFAF7, PRMT1, PRMT8, PRMT2

Identifier: HGNC group 2057
Parent terms: subgroup of 7BS protein methyltransferases
